# H3K4ac_H1

Organism: Homo sapiens
Source: Harmonizome dataset Roadmap Epigenomics Histone Modification Site Profiles
Set type: histone modification site profile
Association: gene-histone modification site profile associations by modification of histone near gene in cell or tissue
Measurement: histone DNA-binding by ChIP-seq

Genes (2114):
AAR2, AARS1, AARSD1, AASDHPPT, ABCB6, ABCC3, ABCE1, ABCF2, ABTB2, ACAP3, ACBD5, ACBD6, ACCS, ACE, ACKR5, ACOT13, ACP1, ACP2, ACSM6, ACSS3, ACTL7A, ACTMAP, ADA, ADAM17, ADAMTS12,
ADAMTS19, ADAMTSL3, ADAR, ADCK2, ADCY5, ADCY6, ADCY8, ADD2, ADGRL2, ADI1, ADIPOR1, ADK, ADNP2, ADO, ADPGK, ADPRM, ADSS2, AGAP3, AGBL5, AGO2, AGPAT4, AHDC1, AHSA1, AK1, AK5,
AKAP11, AKAP8, AKIP1, AKR1A1, AKR1B1, AKR1D1, ALAS1, ALCAM, ALDH1B1, ALG1, ALG2, ALG3, ALG6, ALG8, ALKBH1, ALKBH5, ALKBH8, ALS2, AMIGO3, AMPD2, AMPD3, ANAPC10, ANAPC13, ANKFY1, ANKK1,
ANKRD13C, ANKRD13C-DT, ANKRD13D, ANKRD17, ANKRD24, ANKRD39, ANKRD40, ANKRD50, ANKRD52, ANLN, ANO1, ANO7, ANXA4, ANXA7, AP1AR, AP2M1, AP3M1, AP3S1, AP5M1, APAF1, APBB2, APBB3, APLNR, APOBEC3F, APOE,
APOM, AQP5, ARC, ARF1, ARF4, ARGLU1, ARHGAP21, ARHGAP26, ARHGAP40, ARHGAP42, ARHGAP5, ARHGAP5-AS1, ARHGEF12, ARHGEF18, ARHGEF19, ARHGEF25, ARHGEF40, ARIH1, ARIH2, ARL6IP1, ARL8A, ARMC6, ARMC7, ARNT2, ARPC1A,
ARPC4, ARPC4-TTLL3, ARPIN, ARPIN-AP3S2, ARPP19, ARRDC1-AS1, ASB3, ASPHD1, ASPSCR1, ATAD2B, ATAD5, ATF1, ATF4, ATG12, ATG14, ATIC, ATOX1, ATP13A2, ATP1B1, ATP2A1, ATP2B4, ATP5MC2, ATP5PO, ATP6V0A2, ATRAID,
ATXN2L, AUNIP, AURKA, AURKB, AVIL, B3GALT6, B9D2, BAG1, BAG4, BAIAP2L1, BANF1, BANF2, BATF2, BBIP1, BCAM, BCAS1, BCAT2, BCCIP, BCDIN3D, BCL11A, BCL2L11, BCL2L12, BCL2L13, BCL6B, BCLAF1,
BCRP3, BDKRB2, BDNF-AS, BICD1, BKGD, BLM, BLMH, BLOC1S4, BLOC1S6, BMP6, BRCA2, BRD8, BRD9, BRI3BP, BRIX1, BRMS1, BRMS1L, BRWD1, BRWD1-AS1, BSG, BTAF1, BTD, BUD13, C11orf24, C11orf58,
C11orf71, C11orf86, C14orf119, C16orf86, C17orf58, C18ORF21, C18orf54, C1orf94, C1QBP, C21orf58, C21orf91, C22orf39, C2CD5, C2orf68, C2orf69, C5orf22, C5orf24, C7orf25, C7orf33, C8orf33, C9orf72, CA11, CA12, CAB39L, CACFD1,
CACNA1B, CALHM3, CALU, CAMK1D, CAMK2D, CAMSAP2, CAP1, CAPRIN1, CAPRIN2, CAPZA1, CARMIL2, CARS1, CARS2, CASC3, CASP8AP2, CATSPERE, CAV1, CAVIN1, CBL, CBLL1, CBLN3, CBR4, CBX2, CBX3, CBX3P2,
CBX5, CC2D1B, CCDC102A, CCDC107, CCDC117, CCDC124, CCDC157, CCDC163, CCDC167, CCDC180, CCDC184, CCDC197, CCDC51, CCDC6, CCDC86, CCKAR, CCNB1, CCND1, CCNH, CCNL1, CCNT1, CCT2, CCT3, CCT6A, CCT6A2P,
CD209, CD24, CD2AP, CD46, CD58, CD72, CD82, CDC25A, CDC5L, CDC7, CDCA4, CDHR1, CDK13, CDK19, CDK4, CDK5R2, CDO1, CELA1, CELF1, CENATAC, CENPF, CENPO, CENPP, CENPV, CEP120,
CEP192, CEP41, CEP43, CEP57, CEP63, CEP78, CEP83, CEPT1, CETN3, CFAP418, CFAP97D1, CGRRF1, CHAMP1, CHCHD5, CHCT1, CHD1L, CHERP, CHMP2A, CHMP3, CHMP5, CHRD, CHRNB2, CHST13, CISD2, CISD3,
CIT, CLCC1, CLCN2, CLCN3, CLDN5, CLDN6, CLEC11A, CLHC1, CLMB, CLPX, CLSTN1, CLTA, CLTC, CLTCL1, CLYBL, CMTM2, CMTM3, CMTM6, CNN1, CNN3, CNNM2, CNOT1, CNOT12, CNOT8, CNOT9,
CNP, CNPY1, CNPY2, CNPY3, CNTLN, COA7, COG8, COL14A1, COL5A1, COL9A3, COMMD10, COP1, COPG1, COPS7A, COQ4, COQ8B, COX11, COX18, COX19, COX4I1, COX5B, COX7A2L, COXFA4, CP, CPNE1,
CPNE3, CPSF1, CPSF6, CPVL, CPXM1, CRADD, CRAT, CRIP3, CRLF3, CS, CSDE1, CSF2RB, CSF3R, CST3, CST5, CST9, CSTF1, CTC1, CTDSPL2, CTH, CTNNBIP1, CTPS1, CTSA, CTTNBP2, CUL7,
CWC22, CX3CL1, CXCL3, CYB561, CYB561A3, CYB5R2, CYBRD1, CYCS, CYP20A1, CYP51A1, DAB1, DAB2, DAGLB, DANCR, DAP3, DAPK1, DARS1, DAZAP2, DBNDD1, DBNL, DBT, DCAF12, DCAF16, DCAF6, DCAF8,
DCAKD, DCPS, DCTN5, DCTN6, DCUN1D2, DCUN1D3, DDHD1, DDX1, DDX18, DDX21, DDX23, DDX25, DDX31, DDX46, DDX47, DDX5, DDX54, DDX55, DDX6, DEAF1, DEDD, DEF6, DEFA6, DEPDC1, DEPDC1B,
DERL2, DES, DESI1, DGCR6L, DGKD, DGLUCY, DHDDS, DHRSX, DHX15, DHX29, DHX30, DHX35, DHX9, DIO3OS, DIS3L, DLEU2, DMAP1, DMRTB1, DMTF1, DNA2, DNAAF10, DNAAF19, DNAAF2, DNAI4, DNAJA3,
DNAJB2, DNAJB6, DNAJC11, DNAJC14, DNAJC4, DNM1, DOC2GP, DPM1, DPRX, DPY19L4, DPY30, DPYSL3, DR1, DRAM2, DRC8, DRG1, DROSHA, DSC2, DSCC1, DSTN, DTX4, DUS2, DUSP4, DUSP7, DUT,
DXO, DYNC1H1, DYNC1LI1, DYNC1LI2, DYNC2I2, DYNLL1, E2F1, E2F5, EARS2, EBAG9, ECE2, ECH1, ECI1, EDC3, EED, EEF1AKMT2, EEF1B2, EFCAB13, EFCAB6, EFEMP2, EFNA1, EFNA4, EFR3A, EFTUD2, EGF,
EHD1, EHMT1, EIF2A, EIF3A, EIF3B, EIF3E, EIF3G, EIF3I, EIF3J, EIF3L, EIF3M, EIF4A1, EIF4B, ELF3, ELL2, ELMO3, ELP3, EMC8, EME2, EMILIN1, ENKD1, EP300, EPB41L4A-AS1, EPC1, EPCIP-AS1,
EPHA4, EPHB2, EPHB4, EPM2AIP1, EPRS1, EPX, ERC1, ERH, ERI2, ERLEC1, ERP29, ERRFI1, ERVMER34-1, ESCO1, ESF1, ESRP1, ETF1, ETNK1, EWSR1, EXOC3L2, EXOC5, EXOC7, EXOSC1, EXOSC8, EXTL3,
EYA3, EZH1, FAAP100, FABP5, FADS3, FAF2, FAH, FAM110C, FAM120A, FAM120A2P, FAM120B, FAM161A, FAM184B, FAM215A, FAM216A, FAM3D, FAM43A, FAM50B, FANCD2, FANCG, FARSB, FASTKD2, FAU, FBLN2, FBXL19,
FBXL5, FBXO22, FBXO30, FBXO5, FBXW2, FBXW4, FCMR, FEN1, FERMT1, FERMT2, FGF6, FGFR1OP2, FGGY, FHIP1A, FJX1, FKBP1A, FKBP1A-SDCBP2, FKBP5, FLAD1, FLT3LG, FLVCR2, FNBP1L, FNBP4, FNDC3A, FOS,
FOXA3, FOXD3, FOXN2, FST, FUOM, FUT8, FXR1, G0S2, GABPA, GABPB1, GABRA5, GABRD, GAL, GAL3ST3, GALT, GAN, GANC, GAP43, GAPDH, GBA1LP, GCNT2, GDI2, GDPD2, GDPD3, GEMIN7,
GFOD2, GGACT, GIT1, GJC1, GLG1, GLRX, GLT8D1, GLTPD2, GLUL, GMNN, GMPR2, GNAI1, GNL3L, GNRHR2, GOLIM4, GOLPH3, GOLT1A, GPAT4, GPATCH4, GPATCH8, GPBAR1, GPBP1, GPC2, GPC6, GPI,
GPM6B, GPR107, GPR108, GPR161, GPR26, GPRC5C, GPT2, GPX1, GRAMD1A, GRIA1, GRK1, GRK4, GRN, GRSF1, GSR, GSTM3, GSTZ1, GTF2A1, GTF2E1, GTF2F2, GTF3C2, GTF3C4, GTF3C6, GTPBP10, GTPBP4,
GTSE1, GTSE1-DT, GUCA2B, GUCD1, GXYLT1, H1-0, H1-10, H1-10-AS1, H1-4, H1-9P, H2AC12, H2AC14, H2AC20, H2AC8, H2BC14, H2BC21, H2BC8, H3C12, HACD3, HACL1, HACL2, HAO2, HAPSTR1, HAS2, HAUS4,
HCG18, HCG25, HDDC2, HDGFL3, HDHD2, HDHD5-AS1, HDLBP, HEBP2, HELT, HELZ, HERC4, HES3, HEXIM1, HIF1A, HIGD2A, HIKESHI, HILPDA, HINFP, HIRIP3, HMBOX1, HMCES, HMGB1, HMMR, HNRNPA0, HNRNPA2B1,
HNRNPD, HNRNPF, HNRNPK, HNRNPU, HNRNPUL2, HNRNPUL2-BSCL2, HOMER3, HOMEZ, HOXB4, HOXD11, HPD, HS2ST1, HSD11B1L, HSD17B14, HSPA2, HSPA5, HSPA9, HSPB7, HTATIP2, HTR1B, HTRA1, HYI, IARS1, ICE2, ID2,
IFNGR1, IFNGR2, IFT122, IGF2BP1, IGF2BP2, IGSF9B, IKBIP, IKBKE, IKZF4, IL17RC, IL17RE, ILRUN, INAVA, INCENP, ING5, INKA2, INO80, INPP5F, INPPL1, INTS13, INTS14, INTS2, INTS3, INTS9, IP6K2,
IPO7, IQCC, IQSEC2, IREB2, IRF2, IRGQ, ISY1, ISY1-RAB43, ITPA, ITPR3, IVNS1ABP, IZUMO1R, JAGN1, JPH1, JPH2, JPT1, KANK1, KARS1, KBTBD2, KCNC4, KCNJ3, KCNS3, KCNT2, KCTD3, KDM2A,
KHDC1, KHDC4, KHNYN, KIAA1143, KIAA1549, KIAA1958, KIF15, KIF16B, KIF1B, KIF20A, KIF3C, KIF9, KIT, KLC1, KLHDC7A, KLHL18, KLHL21, KLHL22, KLHL26, KLK13, KLK5, KPNB1, KRABD5, KRT38, KRT78,
KSR2, LAMTOR4, LAMTOR5, LAPTM4B, LATS2, LBP, LBR, LBX2, LDLR, LDLRAP1, LEFTY1, LFNG, LGI4, LGR4, LHX2, LIAS, LIM2, LIMK2, LIN28B, LIN7C, LINC00200, LINC00324, LINC00475, LINC00523, LINC00612,
LINC00862, LINC01547, LINC02389, LINC02908, LIPG, LIPT1, LLGL2, LMBR1L, LMO2, LMX1B, LNPEP, LOC100128531, LOC100129917, LOC100129931, LOC100130093, LOC100130880, LOC100131564, LOC100131655, LOC100131691, LOC100270746, LOC100271832, LOC100287015, LOC100288842, LOC100289511, LOC100499484,
LOC100505622, LOC100505666, LOC100506023, LOC145783, LOC148413, LOC283299, LOC283731, LOC344967, LOC644656, LOC646268, LOC728752, LOC730102, LOC81691, LONRF1, LPAR2, LPCAT4, LPIN1, LPXN, LRBA, LRFN5, LRIG2, LRP10, LRP6, LRPPRC, LRRC14B,
LRRC25, LRRC41, LRRC55, LRRC58, LRRC8B, LRRTM4, LRSAM1, LSM1, LSM10, LSM14A, LSR, LTA4H, LTAP1, LUC7L, LUC7L2, LUC7L3, LUZP1, LYN, LYVE1, M6PR, MACO1, MACROD1, MAD2L1, MADD, MAF1,
MAGOHB, MAL2, MALSU1, MALT1, MAN1A2, MAP4K4, MAPK1IP1L, MAPK6, MAPKAPK5, MAPKAPK5-AS1, MAPKBP1, MARCHF7, MARCKSL1, MARK1, MAST2, MAT2B, MATN3, MBD3, MBD4, MCM10, MCM2, MCPH1, MCRS1, MDH1B, ME1,
MED17, MED19, MED22, MED28, MEF2D, MEGF8, MEMO1, MEPE, METAP1, METAP1D, METRN, METTL13, METTL16, METTL21A, METTL22, MFAP5, MFSD11, MGAT2, MGC12916, MGC16275, MGST3, MIB2, MICAL1, MICOS13, MIEF2,
MIER1, MIF, MIOS, MIR1227, MIR1248, MIR1252, MIR1281, MIR1292, MIR148A, MIR1538, MIR17, MIR18A, MIR19A, MIR208A, MIR22, MIR3065, MIR3134, MIR3143, MIR3184, MIR338, MIR346, MIR34B, MIR34C, MIR3663, MIR371A,
MIR371B, MIR372, MIR423, MIR4258, MIR4449, MIR4469, MIR4519, MIR4530, MIR4638, MIR4664, MIR4707, MIR4729, MIR4739, MIR4746, MIR4762, MIR483, MIR568, MIR574, MIR600, MIR611, MIR636, MIR641, MIR657, MIR9-1, MIX23,
MKI67, MKKS, MKS1, MLH1, MLN, MLST8, MLXIP, MLXIPL, MMAB, MMACHC, MME, MMP16, MMP19, MND1, MOB3B, MOGAT1, MON1A, MORC2, MORC3, MORF4L1, MORN1, MPI, MPP2, MRFAP1, MRGPRF,
MRPL12, MRPL15, MRPL17, MRPL3, MRPL46, MRPL49, MRPL53, MRPL54, MRPL58, MRPS11, MRPS15, MRPS16, MRPS21, MRPS30, MRPS34, MRPS35, MRRF, MRTFB, MSANTD1, MSL1, MSL2, MT1X, MTA3, MTARC2, MTCH1,
MTERF3, MTF2, MTG2, MTHFS, MTIF2, MTMR2, MTPAP, MTREX, MTX3, MUC12, MVB12A, MVK, MYD88, MYH2, MYH7, MYL12A, MYLIP, MYMK, MYO1E, MYO1F, MYORG, MYPOP, MYRF-AS1, MZT2A, N4BP1,
NAA15, NAA25, NAA38, NAA40, NAA50, NAGLU, NAIF1, NAPA, NASP, NAT10, NBR1, NCAPD2, NCAPG, NCAPH, NCBP2, NCLN, NCMAP, NCOA2, NCOA3, NCOA4, NCR1, NDEL1, NDFIP1, NDUFA3, NDUFAF5,
NDUFB2, NDUFS1, NDUFS2, NDUFS3, NEBL, NECAP1, NECTIN3, NEDD1, NEDD8, NEDD8-MDP1, NEFL, NEFM, NEGR1, NELFCD, NEU1, NEURL2, NFAT5, NFATC4, NFKBIZ, NFS1, NFU1, NFX1, NFXL1, NGDN, NHERF2,
NHLH2, NHLRC2, NINL, NIPBL, NIT1, NIT2, NKAIN4, NKIRAS1, NLGN4Y, NMI, NMT1, NMUR1, NOB1, NOD1, NOL12, NOL7, NOL8, NOP14, NOP56, NOPCHAP1, NOS1, NPB, NPBWR2, NPM1, NR2C2,
NR2E3, NR2F6, NRADDP, NRAP, NRAS, NRBF2, NRIP1, NRSN2, NSMCE1, NSRP1, NSUN4, NT5M, NTN3, NUDC, NUDCD2, NUDT8, NUDT9, NUFIP2, NUMBL, NUP153, NUP205, NUP214, NUP35, NUP54, NUP85,
OCIAD2, OCSTAMP, OGDHL, OGG1, OGT, OLFML2A, OPA1, ORAI3, ORC2, ORC3, ORC6, ORMDL1, ORMDL2, OSBPL8, OSGEPL1, OSTCP1, OTUB2, OXSR1, P4HTM, PA2G4, PABPC4L, PACSIN2, PACSIN3, PAFAH1B1, PAFAH1B2,
PAFAH2, PAICS, PAIP2, PAK2, PALB2, PALM2AKAP2, PALM3, PAN3, PAOX, PARP10, PARP14, PARP16, PATL2, PAWR, PAX9, PAXBP1, PCBP1, PCBP1-AS1, PCCA, PCDH7, PCGF1, PCNA-AS1, PCNT, PCNX1, PDCL3,
PDE3B, PDE7A, PDF, PDGFA, PDIA5, PDIA6, PDLIM4, PDXP, PEA15, PEAK1, PELI1, PEMT, PEX12, PEX39, PFAS, PFDN2, PFKFB3, PGAM2, PGD, PGP, PGPEP1, PHACTR4, PHF21A, PHF7, PHKG2,
PHPT1, PHTF1, PHTF2, PI16, PI4KA, PIGM, PIGO, PIGP, PIK3R3, PILRA, PIM1, PIP4P1, PIP4P2, PISD, PITPNC1, PJVK, PKIG, PKN3, PLEKHH3, PLGRKT, PLK1, PLK4, PLPP2, PLPPR2, PLXDC2,
PMAIP1, PMEPA1, PMM2, PMS1, PNKP, PNN, PNO1, PNPLA5, POC1A, POFUT3, POGK, POLDIP3, POLR1D, POLR1E, POLR1H, POLR2A, POLR2D, POMT2, POU2F2, POU6F1, PP14571, PPA1, PPAN, PPAN-P2RY11, PPBP,
PPCS, PPHLN1, PPIA, PPID, PPIG, PPM1L, PPP1CB, PPP1R12A, PPP1R14B, PPP1R15B, PPP1R3D, PPP2CA, PPP2R5A, PPP3CA, PPP3CA-DT, PPP3R1, PPP4R3A, PRCC, PRDM10, PRDM11, PRDX1, PRDX5, PRDX6, PRICKLE1, PRKAB2,
PRKAG1, PRKAR1A, PRKAR1B, PRKCA, PRKCQ, PRKRA, PRLR, PRMT2, PRMT3, PRMT7, PRPF19, PRPF3, PRPF38B, PRPF39, PRR35, PRRC2C, PRRT2, PRSS22, PSMA1, PSMB6, PSMB8, PSMC5, PSMD11, PSMD13, PSMD7,
PSMD9, PSME2, PSME3, PSMG1, PSORS1C2, PSPH, PSRC1, PTAFR, PTBP2, PTCH2, PTDSS1, PTER, PTGDR, PTGES3, PTGIR, PTGR2, PTK2B, PTMA, PTN, PTP4A1, PTP4A2, PTPN13, PTS, PUM1, PXDN,
PXYLP1, QRFP, QSOX1, RAB10, RAB11A, RAB12, RAB30, RAB34, RAB39A, RAB3A, RAB4B, RAB4B-EGLN2, RAB5C, RABGEF1, RABL3, RAD1, RAD17, RAD23B, RAD51, RAD54B, RAE1, RAMAC, RAP2B, RAPGEF5, RAPGEF6,
RAPH1, RARS2, RASGEF1B, RASL10B, RBBP4, RBL1, RBM12, RBM12B-AS1, RBM14, RBM14-RBM4, RBM18, RBM25, RBM33, RBM43, RBM7, RBM8A, RBMS3, RBMX, RBPJ, RCBTB2, RCCD1, RCOR2, RDH10, REEP4, REEP6,
REV3L, RFC4, RFWD3, RHBDD2, RHBDD3, RHBG, RHOA, RHOB, RHOH, RIC1, RIC3, RILPL1, RIPK2, RMDN3, RMI1, RMP64, RMRP, RNF112, RNF145, RNF146, RNF149, RNF157, RNF213, RNF31, RNF34,
RNF6, RNF7, RNU4ATAC, RNU6ATAC, ROMO1, RORC, RPAP1, RPE, RPL12, RPL15, RPL17, RPL17-C18orf32, RPL22, RPL22L1, RPL23A, RPL26, RPL30, RPL32, RPL35A, RPL36AL, RPL37, RPL4, RPL5, RPL7A, RPL7L1,
RPL9, RPLP0, RPN2, RPS13, RPS19BP1, RPS27A, RPS6, RPS7, RPSA, RPUSD4, RRAGA, RREB1, RRM1, RRP1, RTCA, RTN4RL2, RTRAF, RUFY1, RUNDC1, RUSC2, RUVBL1, S100A13, S1PR3, SACK1D, SACK1H,
SACS, SAFB, SAFB2, SAMD10, SART3, SAYSD1, SBK2, SCAF8, SCAMP3, SCAND2P, SCARNA17, SCGB3A1, SCMH1, SCO1, SCRIB, SDF4, SDHD, SDR39U1, SEC14L2, SEC61A1, SEC61B, SEL1L3, SELENOF, SELENOI, SEMA3B,
SENP6, SEPTIN10, SEPTIN2, SERBP1, SERP1, SERPINB1, SETD2, SETD4, SETDB2, SETMAR, SF3B5, SFN, SFR1, SFSWAP, SH3GLB1, SH3GLB2, SH3TC1, SHISA7, SHISAL2A, SHKBP1, SHMT2, SHOC2, SIGIRR, SIGLEC9, SIK3,
SIPA1L3, SIRAL1, SIRT1, SIRT3, SIT1, SIX2, SIX4, SIX6, SKIL, SKP1, SLC12A8, SLC15A2, SLC16A1, SLC16A5, SLC22A4, SLC25A17, SLC25A3, SLC25A32, SLC25A45, SLC26A6, SLC29A2, SLC2A4, SLC2A6, SLC33A2, SLC35B2,
SLC35E4, SLC35G2, SLC35H1, SLC38A5, SLC39A13, SLC39A14, SLC39A6, SLC39A8, SLC39A9, SLC44A1, SLC45A1, SLC49A3, SLC50A1, SLC5A5, SLC5A6, SLC67A2, SLC71A1, SLC7A1, SLC7A6OS, SLC7A7, SLC8A3, SLC9A1, SLC9A8, SLC9C1, SLC9D1,
SLCO2A1, SLCO5A1, SLF2, SLIRP, SLTM, SLX9, SMAD2, SMAP1, SMARCA5, SMARCB1, SMARCC2, SMARCE1, SMCHD1, SMG9, SMIM12, SMIM15, SMO, SMYD2, SMYD3, SNAP23, SNAPC5, SND1, SNF8, SNHG15, SNHG8,
SNORA10, SNORA14B, SNORA16A, SNORA26, SNORA38, SNORA81, SNORD100, SNORD105B, SNORD121B, SNORD12B, SNORD26, SNORD27, SNORD28, SNORD37, SNORD44, SNORD45C, SNORD46, SNORD50A, SNORD50B, SNORD52, SNORD60, SNORD72, SNORD77, SNORD78, SNRNP40,
SNRNP70, SNRPB2, SNRPD3, SNRPE, SNX30, SNX32, SOCS3, SOD3, SORD, SOWAHC, SOX11, SP4, SPAG5, SPAG5-AS1, SPART-AS1, SPATC1L, SPCS1, SPECC1, SPEN-AS1, SPG7, SPIRE2, SPRED3, SPRY2, SPTB, SRCAP,
SREBF2, SREK1, SRGAP1, SRM, SRP19, SRP54, SRRM1, SRRM2, SRSF1, SRSF10, SRSF2, SRSF9, SSC4D, SSH2, ST13, ST14, ST3GAL3, ST6GAL1, ST6GALNAC3, ST7-AS1, ST7-AS2, ST7-OT4, ST7L, STAC, STAG1,
STAG3, STAM, STARD7, STAU2, STK25, STMP1, STRADA, STRIP1, STT3A, STT3B, STUB1, STXBP4, SUCLG2, SUGP2, SUGT1, SULT1C2, SULT2B1, SUMO1, SUMO2, SUSD3, SYDE1, SYT1, SYT12, SYT2, SYT8,
SYTL2, SYVN1, TACC3, TACO1, TADA3, TAF1D, TAF4B, TAF5L, TAF7, TAMALIN, TAS1R3, TASOR, TBC1D15, TBC1D31, TBC1D5, TBCK, TBX15, TCF12, TCOF1, TCP1, TCTA, TDG, TDP1, TDP2, TDRD3,
TEAD2, TEC, TENT5A, TERF2IP, TEX10, TFCP2, TFIP11, TGFBR2, TGFBRAP1, TGM3, TGOLN2, THAP2, THAP7, THAP9, THEM4, THRAP3, THTPA, THUMPD3, TIAL1, TICAM2, TIGD5, TIMM13, TIMM8B, TIMMDC1, TIPRL,
TK2, TLE1, TLE4, TM2D3, TM9SF1, TMA16, TMA7, TMBIM1, TMC6, TMC8, TMCO4, TMED4, TMED7, TMED7-TICAM2, TMEM101, TMEM109, TMEM129, TMEM135, TMEM138, TMEM161B, TMEM163, TMEM167A, TMEM177, TMEM179B, TMEM185B,
TMEM186, TMEM187, TMEM198B, TMEM200B, TMEM204, TMEM209, TMEM216, TMEM223, TMEM234, TMEM248, TMEM253, TMEM258, TMEM268, TMEM39A, TMEM44, TMEM60, TMEM63C, TMEM69, TMEM80, TMEM89, TMEM9, TMEM92, TMEM97, TMPO, TMUB2,
TMX2, TMX2-CTNND1, TNFSF12, TNFSF12-TNFSF13, TNFSF9, TOB2, TOP1MT, TOP3A, TOR4A, TP53, TP53BP2, TPD52, TPP1, TPP2, TRAF3, TRAF3IP2-AS1, TRAF7, TRAK1, TRAPPC3, TRIB1, TRIM11, TRIM35, TRIM38, TRIM61, TRIP11,
TRIP6, TRIR, TRPC4, TRPM7, TRUB2, TSACC, TSC22D1, TSC22D2, TSEN15, TSEN34, TSG101, TSGA10, TSLIG1, TSPEAR-AS2, TSPYL3, TTC19, TTC3, TTF2, TTI1, TTK, TTLL12, TTLL6, TTPAL, TUBGCP3, TUBGCP4,
TUFM, TULP2, TXLNA, TXN2, TXNDC5, TYW5, UBAP2L, UBE2D2, UBE2D3, UBE2J2, UBE2M, UBE2QL1, UBE2R2, UBFD1, UBL7, UBP1, UBXN2A, UCHL5, UFSP2, UMPS, UPF2, UQCC1, UQCC4, UQCC6, UQCRB,
UQCRH, URB2, UROS, USF2, USH1C, USHBP1, USO1, USP1, USP19, USP22, USP34, USP4, USP43, USP47, USP49, USP6NL, USPL1, UTP18, UTP23, UTP3, UVSSA, VAV2, VAV3, VDAC1, VIL1,
VPS18, VPS28, VPS35, VPS35L, VPS37C, VPS39, VPS45, VPS9D1, VSTM2L, VSX2, VTN, VWDE, WAC, WDR4, WDR7, WDR87, WFDC2, WFDC9, WFIKKN1, WFIKKN2, WNT5A, WNT9B, WRN, WSB1, WSCD1,
WT1, WT1-AS, WTAP, WTIP, WWP2, XAF1, XPNPEP3, XPO4, XRCC2, XRCC4, XRCC6, XRN2, XTBD1, YARS2, YBX1, YDJC, YEATS2, YEATS4, YES1, YJU2, YOD1, YTHDC1, YTHDF2, YTHDF3, YWHAH-AS1,
YWHAQ, YY1AP1, ZBED1, ZBED5, ZBED6, ZBTB3, ZBTB35, ZBTB4, ZBTB42, ZC3H10, ZC3H15, ZCRB1, ZDHHC16, ZDHHC17, ZDHHC24, ZDHHC8, ZFAND4, ZFAND5, ZFC3H1, ZFP36, ZFP64, ZFYVE27, ZIC5, ZKSCAN2, ZMYM2,
ZMYM5, ZMYND12, ZMYND19, ZNF106, ZNF143, ZNF146, ZNF148, ZNF16, ZNF195, ZNF253, ZNF260, ZNF264, ZNF274, ZNF276, ZNF282, ZNF3, ZNF317, ZNF335, ZNF346, ZNF384, ZNF432, ZNF460, ZNF513, ZNF516, ZNF518A,
ZNF542P, ZNF543, ZNF544, ZNF561, ZNF565, ZNF566, ZNF569, ZNF576, ZNF583, ZNF592, ZNF613, ZNF621, ZNF638, ZNF644, ZNF655, ZNF660, ZNF667, ZNF672, ZNF682, ZNF687, ZNF689, ZNF69, ZNF696, ZNF697, ZNF71,
ZNF717, ZNF724, ZNF74, ZNF780B, ZNF793, ZNF8, ZNF821, ZNF853, ZNHIT3, ZNHIT6, ZSCAN22, ZSCAN31, ZSWIM7, ZWILCH
